Organism: Homo sapiens
Source: ChEA3 tissue library, heart
Content: genes co-expressed with the factor in samples of this tissue

Co-expressed genes (300):
EPS8, GDF5, DPYSL2, AOX1, CPD, COL6A3, GGTLC4P, TWIST2, ATL3, COL6A1, SRPX, ADORA2B, PLA2G4A, IL6ST, HGF, KCNS2, SVEP1, TRPS1, LAMC1, CHST2, RPS6KA2, IL1R1, VGLL3, CA12, PDE1A,
ADAMTS2, COL6A2, PCDHGA12, RAB8B, STK17B, CLMP, SNED1, STEAP1, IL13RA2, B3GNT9, TFPI, DPYD, GJD3, PDE7B, SARDH, PNMA2, SLC41A2, GAS1, DSEL, FBLN2, NPTX2, G6PD, LRRC17, SNTB2, AC073621.2,
LRP1, OSR2, SOAT1, C7, PID1, TRIM38, SIX2, RNASEL, C2CD4D, SRPX2, SMARCD2, CNR1, RP11-745A24.1, TRAM2, TMEM165, AC006538.4, EGFR, HIF1A, NID1, CAVIN3, SLC35E1P1, SUSD2, RGS20, SNX18, CALHM2,
EVC, VAX2, LAMB1, INMT, TIMP1, GLIS3, CUL4B, CLEC11A, BNIP3L, TNFRSF1A, EHD2, MVP, JADE2, PTGS2, KCNG2, GLIS1, MELTF, COL5A2, SLC30A7, SGPP1, MAN1A1, CHST1, PPL, RCN3, CXCL6,
FNDC3B, SLC38A2, PAMR1, CSF1, KCNT2, POM121L1P, ANKRD22, LAMB4, SOCS5, TBC1D16, SLC2A10, LRRC58, CARD6, PRR7, C2CD4A, PLEC, HSPG2, TGFBR2, INSYN2B, IL33, PLSCR4, DTD2, COL5A1, EBF3, PCDHGB5,
LMAN1, SBSN, MAML2, DNAJC3, UGGT1, XPNPEP2, LAMA4, PAPPA, NF2, MYC, HRH1, EMILIN1, GCLM, RPS12P20, SLC66A1LP, IL10RB, EDEM3, LMNA, RAB22A, COL3A1, FBN1, EFEMP1, CHI3L1, SEC22C, HTR7P1,
RASSF8, FKBP9, THAP12P7, ACER2, LTBR, LPAR1, GOLGA3, RTL9, ATP8B2, MAN2B1, EDEM1, HMCN1, WFDC3, YAP1P1, RP4-593M8.1, TCAF1P1, KCNS1, SHC1, OSMR, NHLRC4, TRIM4, STAMBPL1, LRP11, DCUN1D3, CXCL1,
PRKG2, ANGPT2, COXFA4L2, RPL21P23, APBB2, GBE1, TWF1, SNX9, FAM20C, AADAC, COL4A4, NQO1, SLC9D1, GGT5, DEPTOR, STXBP5, RP11-632K20.7, CRK, CAVIN1, RP11-61L23.2, NR2F1, C2CD2, GXYLT2, PCDHGA11, H6PD,
FBXL8, ABCC1, SLC25A43, LLNLR-285B5.1, PDGFRA, CCDC71L, ZHX3, PLA2R1, MEIS3P1, FHIP2A, ARB2A, U51561.1, SLC16A4, CTSL, SCARB2, ZC3HAV1L, SLC66A3, ATP13A3, ARHGAP6, SLC35F6, REEP3, AP2A1, PDGFRB, TEP1, BHLHA15,
C3, SLC26A1, GNG12, PCSK1, IL1RAP, CFAP300, GLT8D2, NOTCH3, FAM114A1, VASN, CIMAP1A, P4HB, LINC02693, AMOTL2, SLC45A1, TWSG1, AKR1C3, PTGER2, LGALS1, HPS6, DKK1, C6orf120, FOXO3, TMED7, AMFR,
ACVRL1, HDLBP, GALNT4, PCDH18, SHC3, CERCAM, SPRY1, PI4K2B, TXNRD1, TM9SF1, ZMAT3, SPRED1, SLC1A1, CHIC2, CHSY1, ELOVL2, LOXL1, PAPSS2, ADAM9, TLR6, COPS8, PPARG, UNC93B1, SLC15A4, IPMK,
TMEM243, CASP4, CYTH3, CFH, AC006509.7, ASS1P1, DDR2, FMO6P, COPG1, IKBIP, FARP2, AMMECR1, SNAI2, AC092664.1, HSPE1P26, TSPAN4, COL5A3, ABC13-48559800H2.1, TMEM263, JAK1, CYP51A1, THBS2, RAC2, HSD11B1, ZDHHC24

Transcription factor: AHR (aryl hydrocarbon receptor)
